Organism: Saccharomyces cerevisiae S288C
Source: Saccharomyces Genome Database phenotype annotations

Genes whose perturbation gives this phenotype (2):
- ATG13 (serine/threonine protein kinase regulatory subunit ATG13): null, classical genetics, rapamycin PMID:36598488
- AAH1 (adenine deaminase): null, classical genetics PMID:3086289

Phenotype: chemical compound accumulation: decreased (inosine)
Parent terms: is a chemical compound accumulation: decreased
